# embryonic epithelial tube formation (GO:0001838)

Organism: Danio rerio
Source: FishEnrichr library GO Biological Process 2018
Set type: genes annotated to a Gene Ontology biological process

Genes (15):
- htt (huntingtin)
- zic5 (Zic family zinc finger 5)
- zic2a (zic family member 2 (odd-paired homolog, Drosophila), a)
- pard6gb (par-6 family cell polarity regulator gamma b)
- vangl2 (VANGL planar cell polarity protein 2)
- prkci (protein kinase C, iota)
- scrib (scribble planar cell polarity protein)
- mdka (midkine a)
- neo1a (neogenin 1a)
- pals1a (protein associated with LIN7 1, MAGUK p55 family member a)
- hand2 (heart and neural crest derivatives expressed 2)
- cdh1 (cadherin 1, type 1, E-cadherin (epithelial))
- pcdh19 (protocadherin 19)
- nin (ninein (GSK3B interacting protein))
- pard6a (par-6 family cell polarity regulator alpha)
